negative regulation of substrate adhesion-dependent cell spreading (GO:1900025)
Homo sapiens, miEAA, GO Annotations indirect mature

microRNAs (415):
hsa-miR-185-3p, hsa-miR-548ae-5p, hsa-miR-4528, hsa-miR-633, hsa-miR-3151-5p, hsa-miR-548w, hsa-miR-378d, hsa-miR-3960, hsa-miR-196b-5p, hsa-miR-141-5p, hsa-miR-155-5p, hsa-miR-548ad-5p, hsa-miR-3646, hsa-miR-203b-3p, hsa-miR-664b-5p, hsa-miR-548m, hsa-miR-6130, hsa-miR-93-3p, hsa-miR-129-5p, hsa-miR-4705, hsa-miR-6726-5p, hsa-miR-6778-5p, hsa-miR-3191-5p, hsa-miR-6813-5p, hsa-miR-1538,
hsa-miR-6827-5p, hsa-miR-548x-3p, hsa-miR-422a, hsa-miR-423-5p, hsa-miR-559, hsa-miR-6787-5p, hsa-miR-6746-5p, hsa-miR-1180-5p, hsa-miR-193a-3p, hsa-miR-769-5p, hsa-miR-374b-3p, hsa-miR-4434, hsa-miR-190a-3p, hsa-miR-4267, hsa-miR-6715a-3p, hsa-miR-6079, hsa-miR-6770-5p, hsa-miR-6740-3p, hsa-miR-4767, hsa-miR-4778-3p, hsa-miR-7-5p, hsa-miR-6766-5p, hsa-miR-6756-5p, hsa-miR-548ae-3p, hsa-miR-6881-5p,
hsa-miR-548av-5p, hsa-miR-4300, hsa-miR-1249-5p, hsa-miR-3921, hsa-miR-6129, hsa-miR-541-3p, hsa-miR-3650, hsa-miR-1908-5p, hsa-miR-6867-3p, hsa-miR-3690, hsa-miR-6733-3p, hsa-miR-4664-5p, hsa-miR-548aq-3p, hsa-miR-6829-3p, hsa-miR-573, hsa-miR-511-3p, hsa-miR-4309, hsa-miR-608, hsa-miR-4520-2-3p, hsa-miR-3184-5p, hsa-miR-3198, hsa-miR-3688-3p, hsa-miR-6515-5p, hsa-miR-4670-3p, hsa-miR-6715b-3p,
hsa-miR-4259, hsa-miR-6747-3p, hsa-miR-124-3p, hsa-miR-92a-3p, hsa-miR-192-3p, hsa-miR-4764-5p, hsa-miR-658, hsa-miR-548ad-3p, hsa-miR-4516, hsa-miR-654-3p, hsa-miR-6801-3p, hsa-miR-378i, hsa-miR-6791-3p, hsa-miR-4795-5p, hsa-miR-3918, hsa-miR-2277-3p, hsa-miR-548aj-3p, hsa-miR-548am-5p, hsa-miR-6796-5p, hsa-let-7b-5p, hsa-miR-93-5p, hsa-miR-769-3p, hsa-miR-19a-5p, hsa-miR-1295b-5p, hsa-miR-4639-3p,
hsa-miR-548f-5p, hsa-miR-6734-5p, hsa-miR-548am-3p, hsa-miR-342-5p, hsa-miR-4775, hsa-miR-424-5p, hsa-miR-654-5p, hsa-miR-548p, hsa-miR-3622b-5p, hsa-miR-6747-5p, hsa-miR-378b, hsa-miR-25-5p, hsa-miR-8054, hsa-miR-6090, hsa-miR-645, hsa-miR-298, hsa-miR-492, hsa-miR-4651, hsa-miR-7850-5p, hsa-miR-548h-5p, hsa-miR-5093, hsa-miR-3919, hsa-miR-663a, hsa-miR-6133, hsa-miR-6812-5p,
hsa-miR-3173-3p, hsa-miR-4467, hsa-miR-548j-5p, hsa-miR-153-5p, hsa-miR-330-3p, hsa-miR-514a-3p, hsa-miR-548o-5p, hsa-miR-6511b-3p, hsa-miR-574-5p, hsa-miR-22-3p, hsa-miR-324-5p, hsa-miR-615-3p, hsa-miR-576-5p, hsa-miR-3127-5p, hsa-miR-6513-3p, hsa-miR-3131, hsa-miR-491-5p, hsa-miR-548ar-5p, hsa-miR-6816-5p, hsa-miR-10a-3p, hsa-miR-4713-5p, hsa-miR-6127, hsa-miR-3123, hsa-miR-2114-3p, hsa-miR-548y,
hsa-miR-548i, hsa-miR-92b-3p, hsa-miR-4789-5p, hsa-miR-548v, hsa-miR-335-5p, hsa-miR-4302, hsa-miR-6768-5p, hsa-miR-548k, hsa-miR-6861-3p, hsa-miR-149-5p, hsa-miR-5703, hsa-miR-185-5p, hsa-miR-1226-3p, hsa-miR-6782-5p, hsa-miR-5571-5p, hsa-miR-3677-5p, hsa-miR-4785, hsa-miR-223-5p, hsa-miR-1321, hsa-miR-6742-5p, hsa-miR-6503-3p, hsa-miR-548as-5p, hsa-miR-4535, hsa-miR-10a-5p, hsa-miR-3622b-3p,
hsa-miR-4776-5p, hsa-miR-208b-5p, hsa-miR-4750-5p, hsa-miR-5582-3p, hsa-miR-3529-5p, hsa-miR-920, hsa-miR-629-3p, hsa-miR-6787-3p, hsa-miR-935, hsa-miR-3622a-3p, hsa-miR-3162-3p, hsa-miR-6737-5p, hsa-miR-5187-5p, hsa-miR-1233-5p, hsa-miR-548ap-5p, hsa-miR-454-5p, hsa-miR-6499-5p, hsa-miR-4766-5p, hsa-miR-5590-3p, hsa-miR-92a-2-5p, hsa-miR-6085, hsa-miR-96-5p, hsa-miR-4524b-3p, hsa-miR-4263, hsa-miR-7157-5p,
hsa-miR-496, hsa-miR-4798-3p, hsa-miR-6891-5p, hsa-miR-4733-3p, hsa-miR-324-3p, hsa-miR-8072, hsa-let-7c-5p, hsa-miR-548ah-3p, hsa-miR-149-3p, hsa-miR-664b-3p, hsa-miR-1179, hsa-miR-4529-3p, hsa-miR-1914-3p, hsa-miR-646, hsa-miR-363-5p, hsa-miR-6797-5p, hsa-miR-548j-3p, hsa-miR-2052, hsa-miR-5589-3p, hsa-miR-4310, hsa-miR-548d-5p, hsa-miR-6892-3p, hsa-miR-548bb-5p, hsa-miR-193b-3p, hsa-miR-339-5p,
hsa-miR-4294, hsa-miR-208a-5p, hsa-miR-7158-3p, hsa-miR-652-3p, hsa-miR-96-3p, hsa-miR-192-5p, hsa-miR-23b-3p, hsa-miR-4668-5p, hsa-miR-548aq-5p, hsa-miR-6836-3p, hsa-miR-191-5p, hsa-miR-1305, hsa-miR-4447, hsa-miR-873-5p, hsa-miR-590-5p, hsa-miR-3680-5p, hsa-miR-125b-1-3p, hsa-miR-302a-5p, hsa-miR-4743-3p, hsa-miR-15a-5p, hsa-miR-450b-3p, hsa-miR-378e, hsa-miR-562, hsa-miR-1912-3p, hsa-miR-671-5p,
hsa-miR-331-3p, hsa-miR-4717-3p, hsa-miR-6823-3p, hsa-miR-5696, hsa-miR-4652-3p, hsa-miR-4524b-5p, hsa-miR-19b-1-5p, hsa-miR-362-5p, hsa-miR-1289, hsa-miR-4635, hsa-miR-548c-5p, hsa-miR-503-5p, hsa-miR-484, hsa-miR-497-5p, hsa-miR-548ab, hsa-miR-6794-3p, hsa-miR-31-5p, hsa-miR-6779-5p, hsa-miR-6844, hsa-miR-125a-5p, hsa-miR-590-3p, hsa-miR-4776-3p, hsa-miR-8068, hsa-miR-301b-5p, hsa-miR-3180-3p,
hsa-miR-4728-5p, hsa-miR-296-3p, hsa-miR-6765-3p, hsa-miR-210-3p, hsa-miR-627-3p, hsa-miR-4308, hsa-miR-4697-3p, hsa-miR-548b-5p, hsa-miR-6769a-5p, hsa-miR-3121-3p, hsa-miR-891b, hsa-miR-1301-3p, hsa-miR-378f, hsa-miR-6828-5p, hsa-miR-2355-5p, hsa-miR-379-5p, hsa-miR-301a-5p, hsa-miR-659-5p, hsa-miR-21-5p, hsa-miR-302b-5p, hsa-miR-4694-3p, hsa-miR-6778-3p, hsa-miR-4510, hsa-miR-4709-3p, hsa-miR-378h,
hsa-miR-4716-3p, hsa-miR-4672, hsa-miR-5011-5p, hsa-miR-4480, hsa-miR-548x-5p, hsa-miR-4802-3p, hsa-miR-6751-3p, hsa-miR-548ak, hsa-miR-16-5p, hsa-miR-6867-5p, hsa-miR-1-3p, hsa-miR-7112-5p, hsa-miR-605-5p, hsa-miR-625-5p, hsa-miR-218-5p, hsa-miR-4739, hsa-miR-152-3p, hsa-miR-548a-5p, hsa-miR-4745-3p, hsa-miR-142-5p, hsa-miR-6796-3p, hsa-miR-19b-2-5p, hsa-miR-6807-5p, hsa-miR-378a-3p, hsa-miR-548g-5p,
hsa-miR-29a-5p, hsa-miR-3180, hsa-miR-548ay-5p, hsa-miR-148b-3p, hsa-miR-6883-5p, hsa-miR-4455, hsa-miR-411-5p, hsa-miR-424-3p, hsa-miR-4472, hsa-miR-514b-3p, hsa-miR-4756-5p, hsa-miR-6869-3p, hsa-miR-29c-3p, hsa-miR-7847-3p, hsa-miR-30a-3p, hsa-miR-375-3p, hsa-miR-196a-5p, hsa-miR-3692-3p, hsa-miR-6821-3p, hsa-miR-7114-3p, hsa-miR-6511a-3p, hsa-miR-378c, hsa-miR-100-5p, hsa-miR-1825, hsa-miR-3935,
hsa-miR-146a-3p, hsa-miR-6728-5p, hsa-miR-3196, hsa-miR-215-5p, hsa-miR-4422, hsa-miR-335-3p, hsa-miR-9-5p, hsa-miR-23a-3p, hsa-miR-378a-5p, hsa-miR-6738-5p, hsa-miR-501-5p, hsa-miR-548au-5p, hsa-miR-7848-3p, hsa-miR-1199-5p, hsa-miR-6745, hsa-miR-2115-5p, hsa-miR-3616-5p, hsa-miR-3940-3p, hsa-miR-6883-3p, hsa-miR-30a-5p, hsa-miR-15b-5p, hsa-miR-1277-5p, hsa-miR-182-5p, hsa-miR-196a-3p, hsa-miR-6124,
hsa-miR-139-5p, hsa-miR-6838-5p, hsa-miR-6819-5p, hsa-miR-579-3p, hsa-miR-195-5p, hsa-miR-6825-5p, hsa-miR-5089-5p, hsa-miR-3911, hsa-miR-3648, hsa-miR-148a-3p, hsa-miR-6785-5p, hsa-miR-4425, hsa-miR-744-5p, hsa-miR-651-3p, hsa-miR-6769b-5p, hsa-miR-5194, hsa-miR-4799-5p, hsa-miR-26a-5p, hsa-miR-4779, hsa-miR-5591-5p, hsa-miR-6760-5p, hsa-miR-548l, hsa-miR-8083, hsa-miR-320a-3p, hsa-miR-548aj-5p,
hsa-miR-302c-5p, hsa-miR-5689, hsa-miR-374a-5p, hsa-miR-6794-5p, hsa-miR-4653-5p, hsa-miR-6810-3p, hsa-miR-6858-5p, hsa-miR-194-5p, hsa-miR-3978, hsa-miR-500b-5p, hsa-miR-6513-5p, hsa-miR-4524a-5p, hsa-miR-4750-3p, hsa-miR-3938, hsa-miR-1236-3p
